nucleoside triphosphate catabolic process (GO:0009143)
Mus musculus, miEAA, GO Annotations indirect mature

microRNAs (7):
mmu-miR-129-5p, mmu-miR-149-5p, mmu-miR-155-5p, mmu-miR-223-3p, mmu-miR-30e-5p, mmu-miR-5101, mmu-miR-7b-5p
